antiporter activity
Rattus norvegicus, Gene Ontology annotations

Enables the active transport of a solute across a membrane by a mechanism whereby two or more species are transported in opposite directions in a tightly coupled process not directly linked to a form of energy other than chemiosmotic energy. The reaction is: solute A(out) + solute B(in) = solute A(in) + solute B(out).

Identifier: GO:0015297
Synonyms: countertransporter activity; exchange transporter activity; solute:solute antiporter activity
Parent terms: is a secondary active transmembrane transporter activity
Child terms with annotated genes: acetylcholine:proton antiporter activity (1); solute:inorganic anion antiporter activity (33); ATP:ADP antiporter activity (6); carnitine:O-acyl-L-carnitine antiporter activity (1); folate:monoatomic anion antiporter activity (1); monoamine:proton antiporter activity (4); polyamine:proton antiporter activity (1); cystine:glutamate antiporter activity (1); oxoglutarate:malate antiporter activity (1); citrate:succinate antiporter activity (1); arginine:ornithine antiporter activity (2); azole:proton antiporter activity (2); L-lysine:L-arginine antiporter activity (3); metal cation:monoatomic cation antiporter activity (45); bicarbonate:monoatomic anion antiporter activity (16); amino acid:monoatomic cation antiporter activity (5); polyspecific organic cation:proton antiporter activity (2); S-adenosyl-L-methionine:S-adenosyl-L-homocysteine antiporter activity (1); broad specificity neutral L-amino acid:basic L-amino acid antiporter activity (1)
Aspect: molecular function
Evidence codes: IBA biological aspect of ancestor; IDA direct assay; IEA electronic annotation; ISO sequence orthology; ISS sequence or structural similarity

Genes annotated directly (9):
- Ucp2 (uncoupling protein 2): enables, ISS; IEA; ISO
- Slc7a5 (solute carrier family 7 member 5): enables, IDA PMID:11901210; ISS; IEA; ISO
- Slc25a15 (solute carrier family 25 member 15): enables, IDA PMID:9359400; IEA; ISO
- Clcn3 (Cl-/H+ antiporter 3): enables, ISS; ISO
- Slc1a5 (solute carrier family 1 member 5): enables, IDA PMID:10698697; IEA; ISO
- Slc22a8 (solute carrier family 22 member 8): enables, ISS; ISO
- Slc22a6 (solute carrier family 22 member 6): enables, IDA PMID:18361503; IDA PMID:9228014; IDA PMID:9374486; IEA; 1 more
- Clcn4 (Cl-/H+ antiporter 4): enables, ISS; ISO
- Slc35d1 (solute carrier family 35 member D1): enables, IBA; IEA; ISO

Genes annotated directly: enables, IEA (15):
- Slc25a2 (solute carrier family 25 member 2)
- Slc9a1 (solute carrier family 9 member A1)
- Slc9a2 (solute carrier family 9 member A2)
- Slc9a3 (solute carrier family 9 member A3)
- Slc9a4 (solute carrier family 9 member A4)
- Slc9a5 (solute carrier family 9 member A5)
- Slc9a6 (solute carrier family 9 member A6)
- Slc9a7 (solute carrier family 9 member A7)
- Slc9a8 (solute carrier family 9 member A8)
- Slc9a9 (solute carrier family 9 member A9)
- Slc9b1 (solute carrier family 9 member B1)
- Slc9b2 (solute carrier family 9 member B2)
- Slc9c1 (solute carrier family 9 member C1)
- Slc9c2 (solute carrier family 9, member C2 (putative))
- Slc9d1 (solute carrier family 9 member D1)

Genes annotated directly: enables, IBA (6):
Slc25a42 Slc35c2 Slc35d2 Slc35d3 Slc35e1 Slc35e4

Genes annotated directly: enables, IEA; ISO (7):
Slc19a1, Slc35a1, Slc47a1, Slc47a2, Slc6a4, Slc7a8, Slc7a9

Further genes annotated to more specific terms (78):
- Chp1 (calcineurin-like EF-hand protein 1)
- Chp2 (calcineurin-like EF hand protein 2)
- Clcn7 (Cl-/H+ antiporter 7)
- Ghitm (growth hormone inducible transmembrane protein)
- Letm1 (leucine zipper and EF-hand containing transmembrane protein 1)
- Slc11a1 (solute carrier family 11 member 1)
- Slc17a6 (solute carrier family 17 member 6)
- Slc17a7 (solute carrier family 17 member 7)
- Slc18a1 (solute carrier family 18 member A1)
- Slc18a2 (solute carrier family 18 member A2)
- Slc18a3 (solute carrier family 18 member A3)
- Slc18b1 (solute carrier family 18 member B1)
- Slc24a1 (solute carrier family 24 member 1)
- Slc24a2 (solute carrier family 24 member 2)
- Slc24a3 (solute carrier family 24 member 3)
- Slc24a4 (solute carrier family 24 member 4)
- Slc24a5 (solute carrier family 24 member 5)
- Slc25a1 (solute carrier family 25 member 1)
- Slc25a11 (solute carrier family 25 member 11)
- Slc25a12 (solute carrier family 25 member 12)
- Slc25a13 (solute carrier family 25 member 13)
- Slc25a14 (solute carrier family 25 member 14)
- Slc25a20 (solute carrier family 25 member 20)
- Slc25a23 (solute carrier family 25 member 23)
- Slc25a24 (solute carrier family 25 member 24)
- Slc25a25 (solute carrier family 25 member 25)
- Slc25a26 (solute carrier family 25 member 26)
- Slc25a29 (solute carrier family 25 member 29)
- Slc25a30 (solute carrier family 25, member 30)
- Slc25a31 (solute carrier family 25 member 31)
- Slc25a4 (solute carrier family 25 member 4)
- Slc25a41 (solute carrier family 25, member 41)
- Slc25a5 (solute carrier family 25 member 5)
- Slc25a5l1 (solute carrier family 25 member 5 like 1)
- Slc26a1 (solute carrier family 26 member 1)
- Slc26a11 (solute carrier family 26 member 11)
- Slc26a2 (solute carrier family 26 member 2)
- Slc26a3 (solute carrier family 26 member 3)
- Slc26a4 (solute carrier family 26 member 4)
- Slc26a5 (solute carrier family 26 member 5)
- Slc26a6 (solute carrier family 26 member 6)
- Slc26a7 (solute carrier family 26 member 7)
- Slc26a8 (solute carrier family 26 member 8)
- Slc26a9 (solute carrier family 26 member 9)
- Slc30a1 (solute carrier family 30 member 1)
- Slc30a10 (solute carrier family 30, member 10)
- Slc30a2 (solute carrier family 30 member 2)
- Slc30a3 (solute carrier family 30 member 3)
- Slc30a4 (solute carrier family 30 member 4)
- Slc30a5 (solute carrier family 30 member 5)
- Slc30a8 (solute carrier family 30 member 8)
- Slc30a9 (solute carrier family 30 member 9)
- Slc32a1 (solute carrier family 32 member 1)
- Slc35b1 (solute carrier family 35, member B1)
- Slc37a1 (solute carrier family 37 member 1)
- Slc37a2 (solute carrier family 37 member 2)
- Slc37a4 (solute carrier family 37 member 4)
- Slc38a3 (solute carrier family 38, member 3)
- Slc38a5 (solute carrier family 38, member 5)
- Slc41a1 (solute carrier family 41 member 1)
- Slc41a3 (solute carrier family 41, member 3)
- Slc4a1 (solute carrier family 4 member 1 (Diego blood group))
- Slc4a10 (solute carrier family 4 member 10)
- Slc4a11 (solute carrier family 4 member 11)
- Slc4a2 (solute carrier family 4 member 2)
- Slc4a3 (solute carrier family 4 member 3)
- Slc4a4 (solute carrier family 4 member 4)
- Slc4a5 (solute carrier family 4 member 5)
- Slc4a7 (solute carrier family 4 member 7)
- Slc4a8 (solute carrier family 4 member 8)
- Slc4a9 (solute carrier family 4 member 9)
- Slc7a11 (solute carrier family 7 member 11)
- Slc7a6 (solute carrier family 7 member 6)
- Slc8a1 (solute carrier family 8 member A1)
- Slc8a2 (solute carrier family 8 member A2)
- Slc8a3 (solute carrier family 8 member A3)
- Slc8b1 (solute carrier family 8 member B1)
- Tmem65 (transmembrane protein 65)
